Organism: Homo sapiens
Source: DSigDB
Evidence: ChEMBL activity

Targets (6):
- BRCA1 (BRCA1 DNA repair associated): Potency 12589.3 nM
- CYP1A2 (cytochrome P450 family 1 subfamily A member 2): AC50 1000.0 nM
- DRD1 (dopamine receptor D1): Potency 11220.2 nM
- HBB (hemoglobin subunit beta): Potency 31622.8 nM
- RECQL (RecQ like helicase): Potency 25118.9 nM
- TDP1 (tyrosyl-DNA phosphodiesterase 1): Potency 50118.7 nM

Compound: 4-Amino-1,8-naphthalimide
